# Abnormal circulating estrogen level

Organism: Homo sapiens
Source: Human Phenotype Ontology gene annotations

A deviation from normal concentration of the hormone estrogen in the blood circulation.

Genes with this phenotype in their diseases (1):
- AR (androgen receptor): Partial androgen insensitivity syndrome (ORPHA:90797, frequent)

Genes in whose patients this phenotype was looked for and not seen (1):
- BTG4 (BTG anti-proliferation factor 4): oocyte maturation defect 8 (OMIM:619009, 0/4)

Further genes annotated to more specific terms (67):
AKT1, BAP1, BMP15, BNC1, CDKN2A, CTDP1, CTNNB1, CYB5A, CYP17A1, CYP19A1, DCAF17, DHH, DHX37, ESR1, ESR2, FEZF1, FIGLA, FOXL2, FSHB, FSHR, GATA4, GDF9, GNRH1, HROB, KISS1,
LARS2, LEP, LEPR, MAP3K1, MCM9, MGA, MRPS22, MSH4, NDNF, NF2, NR0B1, NR5A1, NUP107, PDGFB, PIK3CA, POLR3A, POLR3H, POR, PRKAR1A, PSMC3IP, SEMA3A, SMARCB1, SMARCE1, SMO, SOHLH1,
SOX9, SPIDR, SRY, STAG3, SUFU, SYCP2L, TERT, TP53, TP63, TRAF7, VAMP7, WT1, WWOX, XRCC2, ZFPM2, ZNRF3, ZSWIM7

Identifier: HP:0025132
Synonyms: Abnormal estrogen level; Abnormal oestrogen level
Parent terms: is a Abnormal circulating sex hormone concentration
Child terms with annotated genes: Abnormal serum estradiol (68); Abnormal serum estrone (1)
